Phenotype: TOR signaling
Species: Danio rerio
Database: ZFIN single-gene phenotypes, by affected structure or process
Description: The series of molecular signals mediated by TOR (Target of rapamycin) proteins, members of the phosphoinositide (PI) 3-kinase related kinase (PIKK) family that act as serine/threonine kinases in response to nutrient availability or growth factors.
Identifier: GO:0031929
Synonyms: target of rapamycin signaling pathway; target of rapamycin signalling pathway; TOR signal transduction; TOR signaling pathway; TOR signalling pathway
Parent terms: is a intracellular signal transduction
Child terms with annotated genes: TORC1 signaling (1)
Aspect: biological process

Genes whose perturbation gives this phenotype (7):
- depdc5 (DEP domain containing 5, GATOR1 subcomplex subunit): (increased occurrence) depdc5<udm102/udm102> (TL) ZDB-PUB-180605-2
- grk5l (G protein-coupled receptor kinase 5 like): (increased occurrence) WT + MO1-grk5l ZDB-PUB-130904-35
- ift57 (intraflagellar transport 57 homolog (Chlamydomonas)): (disrupted) ift57<hi3417Tg/hi3417Tg> ZDB-PUB-081121-7
- ift81 (intraflagellar transport 81 homolog): (disrupted) ift81<hi409Tg/hi409Tg> ZDB-PUB-081121-7
- minar1 (membrane integral NOTCH2 associated receptor 1): (increased occurrence) minar1<zf3113/zf3113> (AB) ZDB-PUB-180807-8
- pkd1a (polycystic kidney disease 1a): (increased occurrence) pkd1a<zf1067/zf1067> ZDB-PUB-161224-10
- stk11 (serine/threonine kinase 11): (occurrence) stk11<hu1968/hu1968> ZDB-PUB-110317-20; (occurrence) stk11<hu1960/hu1960> ZDB-PUB-110317-20

Further genes annotated to more specific terms (1):
kics2
